hsa-miR-4529-3p
Homo sapiens, Harmonizome dataset TargetScan Predicted Conserved microRNA Targets

Link: http://www.targetscan.org/cgi-bin/targetscan/vert_70/targetscan.cgi?mirg=hsa-miR-4529-3p
Set type: microRNA
Association: target gene-microRNA associations predicted using conserved miRNA seed sequences
Measurement: association by computational motif search

Genes (180):
KCNT2, LHX1, ONECUT1, KCNK10, TBKBP1, PPM1B, MBD5, MBD2, PIK3CA, RBBP5, ECT2L, TMEM233, PRKCA, HLF, GPR55, SNAI2, LOC728819, PCNA, PPP1R2, INTS6, GAP43, RCL1, OR51E1, STAG3L4, CRNKL1,
PRKAR2A, LOC253044, CLEC16A, CDC7, FOXO1, EN2, RAP1B, BEND4, BMPER, NR3C2, EBF1, ANGPTL1, STIM1, KCNJ3, RPAP2, ANTXR1, C1orf56, BHLHE22, MYPN, AGAP1, CLCN4, PHF21A, ZNF70, LMTK2, CUX2,
GNAI2, MXRA7, SPSB4, PHC1, P2RX2, ZNRF2, GLUD1, PKHD1L1, ESRP2, ZNF319, HACD1, GID4, NOS1AP, BRD3, TSPAN3, CYP51A1, GPT2, AKAP7, TNK1, BNC2, EIF2S1, SASH1, PI4K2B, OPCML, BHLHE41,
ZNF664, BTG1, PDGFRA, USP9X, CREB5, TAFA5, PGBD5, RAB2A, NSF, YTHDC1, CBFA2T3, MIX23, NFIB, TMX3, TRAF3, TANC1, LHFPL3, MICOS10, TMPO, GJC1, SMPD3, FBXO40, CELF1, YES1, TET3,
HES7, TMEM50A, ATP6V1C2, WEE2, RANBP10, CEP350, KLF3, RHEB, TMEM209, CHD6, RALGAPB, PCDH17, NECAB1, NPLOC4, EPHA7, DAZ3, ASCL1, DAZ4, DAZ1, DAZ2, LDLRAD3, LRRC58, RNF180, FZD5, SLC24A1,
TMEM178B, DAZL, NLN, ZNF652, FZD3, KCNG3, PAPOLG, ACVR2B, OSBPL2, UNC5B, RPS6KA3, SCN2B, MEF2D, ELAVL1, GNAT1, DBT, PIM3, CHP1, SLC5A3, SLITRK4, KIAA1549L, STRN, KLF9, IFT70A, SACM1L,
RALGPS1, KCNN3, CACNA1E, ENC1, RTKN2, HDAC9, RAB3GAP2, VAPA, MTMR3, NWD2, UBFD1, MTDH, RIC3, SMAD4, RLIM, CCND2, CCSAP, ZBTB41, APBA1, CREBZF, ORC4, ENAH, NIBAN1, NOS1, ZNF385A,
ERBB4, PRICKLE2, RC3H1, SH3PXD2A, KDM2A
